Organism: Schizosaccharomyces pombe
Source: Gene Ontology annotations
Aspect: biological process
Evidence codes: EXP inferred from experiment; IMP mutant phenotype

Genes annotated directly (4):
- nup60 (nucleoporin Nup60): involved in, EXP PMID:38917328
- clr6 (class 1 histone deacetylase Clr6): involved in, IMP (happens during mitotic S phase) PMID:31262821
- ulp1 (SUMO deconjugating enzyme Ulp1): involved in, EXP PMID:38917328
- alm1 (nucleoporin Alm1): involved in, IMP PMID:38917328

GO term: positive regulation of mitotic recombination-dependent replication fork processing
Any process that activates or increases the frequency, rate or extent of mitotic recombination-dependent replication fork processing. Regulation of mitotic recombination prevents recombination between inappropriate homologous sequences. Proteins involved in homologous recombination are required for replication restart.
Identifier: GO:0120292
Synonyms: positive regulation of recombination-dependent DNA replication
Parent terms: is a positive regulation of DNA metabolic process; is a positive regulation of cell cycle process; is a regulation of mitotic recombination-dependent replication fork processing
Regulates: positively regulates mitotic recombination-dependent replication fork processing
